Gene set: dilated cardiomyopathy
Species: Homo sapiens
Database: Harmonizome dataset GWASdb SNP-Disease Associations
Description: An intrinsic cardiomyopathy that results in damage to the myocardium causing the heart to pump blood inefficiently.. A form of CARDIAC MUSCLE disease that is characterized by ventricular dilation, VENTRICULAR DYSFUNCTION, and HEART FAILURE. Risk factors include SMOKING; ALCOHOL DRINKING; HYPERTENSION; INFECTION; PREGNANCY; and mutations in the LMNA gene encoding LAMIN TYPE A, a NUCLEAR LAMINA protein.|decreased function of the heart associated with cardiac enlargement and congestive heart failure (Experimental Factor Ontology, EFO_0000407)
Link: http://jjwanglab.org/gwasdb/gwasdb2/gwasdb2/go_trait/DOID:12930
Set type: disease
Association: gene-disease associations by manual GWAS curation
Measurement: genetic association by data aggregation from genome-wide association and other genetic association studies

Genes (12):
- HSPB7 (heat shock protein family B (small) member 7)
- BAG3 (BAG cochaperone 3)
- ZBTB17 (zinc finger and BTB domain containing 17)
- HCG22 (HLA complex group 22)
- AKAP13 (A-kinase anchoring protein 13)
- RUNX1 (RUNX family transcription factor 1)
- ADD2 (adducin 2)
- DHX16 (DEAH-box helicase 16)
- RPS6KA1 (ribosomal protein S6 kinase A1)
- VWC2L (von Willebrand factor C domain containing 2 like)
- LOC100507462
- SIPA1L1 (signal induced proliferation associated 1 like 1)
